Cell type: Muscle cells, Ovary
Species: Homo sapiens
Database: singleCellBase
Subtypes: Smooth muscle cells
Papers: Single-cell reconstruction of follicular remodeling in the Human adult ovary | Comparison of Human Antral Follicles of Xenograft versus Ovarian Origin Reveals Disparate Molecular Signatures
Tissue: Ovary

Markers, PMID 31320652 (8):
GJA4, TAGLN, RGS5, CRYAB, ADIRF, ACTA2, PLN, MYH11

Markers, PMID 32783948 (2):
PDGFR_ RGS5
